cell surface receptor protein tyrosine kinase signaling pathway
Bos taurus, Gene Ontology annotations

The series of molecular signals initiated by an extracellular ligand binding to a receptor on the surface of the target cell where the receptor possesses tyrosine kinase activity, and ending with the regulation of a downstream cellular process, e.g. transcription.

Identifier: GO:0007169
Synonyms: transmembrane receptor protein tyrosine kinase signalling pathway
Parent terms: is a enzyme-linked receptor protein signaling pathway
Child terms with annotated genes: insulin receptor signaling pathway (33); fibroblast growth factor receptor signaling pathway (35); brain-derived neurotrophic factor receptor signaling pathway (2); glial cell-derived neurotrophic factor receptor signaling pathway (9); collagen-activated tyrosine kinase receptor signaling pathway (3); vascular endothelial growth factor signaling pathway (14); Kit signaling pathway (2); ERBB signaling pathway (38); platelet-derived growth factor receptor signaling pathway (14); insulin-like growth factor receptor signaling pathway (14); vascular endothelial growth factor receptor signaling pathway (16); neurotrophin TRK receptor signaling pathway (5); hepatocyte growth factor receptor signaling pathway (6); ephrin receptor signaling pathway (29); Tie signaling pathway (3); growth hormone receptor signaling pathway (13)
Aspect: biological process
Evidence codes: IBA biological aspect of ancestor; IEA electronic annotation; ISS sequence or structural similarity

Genes annotated directly (2):
- LYN (LYN proto-oncogene, Src family tyrosine kinase): involved in, IBA; IEA
- TEK (TEK receptor tyrosine kinase): involved in, IEA; ISS; IBA

Genes annotated directly: involved in, IEA (40):
- ALKAL2 (ALK and LTK ligand 2)
- BCAR1 (BCAR1 scaffold protein, Cas family member)
- CSF1R (colony stimulating factor 1 receptor)
- DDR1 (discoidin domain receptor tyrosine kinase 1)
- DDR2 (discoidin domain receptor tyrosine kinase 2)
- DOK2 (docking protein 2)
- EGFR (epidermal growth factor receptor)
- EPHA10 (EPH receptor A10)
- EPHA3 (EPH receptor A3)
- EPHA4 (EPH receptor A4)
- EPHA5 (EPH receptor A5)
- EPHA6 (EPH receptor A6)
- EPHA7 (EPH receptor A7)
- EPHB1 (EPH receptor B1)
- EPHB2 (EPH receptor B2)
- EPHB3 (EPH receptor B3)
- EPHB4 (EPH receptor B4)
- EPHB6 (EPH receptor B6)
- ERBB2 (erb-b2 receptor tyrosine kinase 2)
- ERBB3 (erb-b2 receptor tyrosine kinase 3)
- ERBB4 (erb-b2 receptor tyrosine kinase 4)
- FLT1 (fms related receptor tyrosine kinase 1)
- FLT4 (fms related receptor tyrosine kinase 4)
- GAB2 (GRB2 associated binding protein 2)
- GFRA3 (GDNF family receptor alpha 3)
- IGF1R (insulin like growth factor 1 receptor)
- INSR (insulin receptor)
- INSRR (insulin receptor related receptor)
- IRS2 (insulin receptor substrate 2)
- KDR (kinase insert domain receptor)
- KIF16B (kinesin family member 16B)
- KIT (KIT proto-oncogene, receptor tyrosine kinase)
- NTRK1 (neurotrophic receptor tyrosine kinase 1)
- NTRK3 (neurotrophic receptor tyrosine kinase 3)
- PIK3R1 (phosphoinositide-3-kinase regulatory subunit 1)
- PTK2B (protein tyrosine kinase 2 beta)
- PTPRT (protein tyrosine phosphatase receptor type T)
- ROR1 (receptor tyrosine kinase like orphan receptor 1)
- SH2B2 (SH2B adaptor protein 2)
- TRADD (TNFRSF1A associated via death domain)

Genes annotated directly: involved in, IBA (22):
ANGPTL1 BDNF BLNK FRK FYN HCK MERTK MUSK NEDD9 NGF NTF3 NTF4 PTK6 RET ROR2 SAMD10 SHC2 SHC3 SHC4 SRMS TIE1 TYRO3

Genes annotated directly: involved in, IEA; IBA (11):
- ALK (ALK receptor tyrosine kinase)
- EPHA1 (EPH receptor A1)
- EPHA2 (EPH receptor A2)
- EPHA8 (EPH receptor A8)
- FLT3 (fms related receptor tyrosine kinase 3)
- MET (MET proto-oncogene, receptor tyrosine kinase)
- MST1R (macrophage stimulating 1 receptor)
- NTRK2 (neurotrophic receptor tyrosine kinase 2)
- PDGFRA (platelet derived growth factor receptor alpha)
- PDGFRB (platelet derived growth factor receptor beta)
- ROS1 (ROS proto-oncogene 1, receptor tyrosine kinase)

Further genes annotated to more specific terms (159):
HGF, FGF3, RAPGEF2, FGF10, BCAR3, NR4A3, DAB2IP, NRTN, RAC1, FOXC1, PGF, ABL1, CLEC14A, AREG, FOXO1, SOCS5, CHRD, NRG4, TRIM71, ADRA2B, NRP1, FGF1, EFNA1, ARTN, SACK1A,
IGF1, PIGR, CHN1, STAT6, SLC31A1, PLCE1, FGFR1, CAV2, NOG, EFNA4, PIK3CD, PRKD2, DGKQ, ZFYVE27, PIK3R3, SULF1, IRS1, GHR, JAK2, PDPK1, FGF7, JAK3, GSK3B, C2CD5, PDGFA,
GFRA2, EFNB2, CEP57, NRG3, ADAM17, SULF2, KL, FER, HRAS, FLRT1, FGF5, PDGFC, STAT5B, EPGN, ANKS1A, EFNA5, EFNA3, PIK3CA, ADRA2A, HSPB1, FGF19, NDEL1, MAPKAPK2, PTPN11, GSK3A,
CHURC1, FOXC2, RELA, IRS4, FAM174C, RASA1, AKT1S1, MAPK3, GPLD1, A1BG, FGF22, PTPRJ, FLRT2, AKT2, LOX, PLAT, PIK3R2, PRICKLE1, SRC, PLCG1, GRB2, ANGPT2, NUS1, BTC, FGF23,
GFRAL, EFEMP1, TBX2, NRP2, EFNB1, FGF4, UBASH3B, STAT5A, HDAC6, FGFR3, FGF2, FGF18, MTCL2, GIGYF1, GDF15, EFNB3, FGFR2, NGEF, GH1, JAK1, HAP1, FGFRL1, RAF1, HBEGF, PDGFRL,
HMCN1, SHCBP1, VIL1, AKT1, CDK5R1, FGF17, MVP, PTPN1, PRKD1, PDK2, FGF8, FLRT3, STAT3, GFRA4, DDIT4, MUC20, CSF2RA, TYK2, ANGPT1, VEGFA, FGF16, GAREM1, MYOC, FGFR4, FRS2,
SOCS7, FGF6, GRB14, MAP2K5, IQGAP1, EREG, FGF20, VEGFB, SHC1
